Organism: Homo sapiens
Source: miEAA, miRPathDB GO Biological process mature

microRNAs (2):
- hsa-miR-4723-5p
- hsa-miR-4781-5p

microRNA set: regulation of actin binding
